# M1 metallopeptidases (M1P)

Organism: Drosophila melanogaster
Source: FlyBase gene groups

Members (17):
- CG10602 (uncharacterized protein)
- CG5849 (uncharacterized protein)
- superdeath (Suppressor of ER stress-induced death)
- CG3502 (uncharacterized protein)
- CG31233 (uncharacterized protein)
- CG32473 (uncharacterized protein)
- CG8773 (uncharacterized protein)
- SP1029 (SP1029)
- CG46339 (uncharacterized protein)
- CG31343 (uncharacterized protein)
- CG7653 (uncharacterized protein)
- CG42335 (uncharacterized protein)
- Psa (Puromycin sensitive aminopeptidase)
- CG8774 (uncharacterized protein)
- CG11951 (uncharacterized protein)
- CG31445 (uncharacterized protein)
- CG31198 (uncharacterized protein)

Identifier: FBgg0001422
Parent terms: subgroup of Metallopeptidases (MPEPT); subgroup of Peptidase family m1 (M1)
